Organism: Homo sapiens
Source: Rat Genome Database disease ontology annotations
Evidence codes: IAGP association of genotype and phenotype

Genes annotated directly (1):
- PC (pyruvate carboxylase): IAGP from ClinVar; IAGP from ClinVar PMID:17576681; IAGP from ClinVar PMID:18676167; 3 more

Disease: Leigh Necrotizing Encephalopathy due to Pyruvate Carboxylase Deficiency
Identifier: DOID:9004939
Synonyms: Leigh syndrome due to pyruvate carboxylase deficiency
Parent terms: is a pyruvate carboxylase deficiency disease; is a Leigh disease
